Organism: Homo sapiens
Source: miEAA, GO Annotations indirect mature

microRNAs (122):
hsa-miR-34a-5p hsa-miR-34b-3p hsa-miR-889-5p hsa-miR-19b-1-5p hsa-miR-371a-3p hsa-miR-4662b hsa-miR-513c-5p hsa-miR-33b-5p hsa-miR-429 hsa-miR-423-5p hsa-miR-302a-5p hsa-miR-487b-3p hsa-miR-30a-3p hsa-miR-655-5p hsa-miR-196a-5p hsa-miR-8074 hsa-miR-4762-5p hsa-miR-20a-5p hsa-miR-4668-5p hsa-miR-155-5p hsa-miR-7-5p hsa-miR-561-3p hsa-miR-34b-5p hsa-miR-6086 hsa-let-7g-5p
hsa-miR-125a-5p hsa-miR-3133 hsa-miR-514b-5p hsa-miR-516a-5p hsa-miR-17-5p hsa-miR-30d-3p hsa-miR-92b-3p hsa-let-7c-5p hsa-let-7i-5p hsa-miR-33a-5p hsa-miR-29a-3p hsa-miR-21-5p hsa-miR-92a-2-5p hsa-miR-16-5p hsa-miR-185-5p hsa-miR-186-5p hsa-miR-106b-5p hsa-miR-324-3p hsa-miR-25-5p hsa-miR-4510 hsa-miR-4699-3p hsa-miR-92a-1-5p hsa-miR-744-5p hsa-miR-135b-5p hsa-miR-335-5p
hsa-miR-586 hsa-let-7a-5p hsa-miR-548au-3p hsa-miR-148a-5p hsa-miR-135a-5p hsa-miR-1304-5p hsa-miR-449c-5p hsa-miR-378a-3p hsa-miR-599 hsa-let-7b-5p hsa-miR-19a-3p hsa-miR-222-3p hsa-miR-3919 hsa-miR-126-5p hsa-miR-512-5p hsa-miR-4691-3p hsa-miR-34c-5p hsa-miR-320b hsa-miR-375-3p hsa-miR-34a-3p hsa-miR-30c-5p hsa-miR-451a hsa-miR-145-5p hsa-miR-4677-3p hsa-miR-19b-2-5p
hsa-miR-373-3p hsa-miR-4432 hsa-miR-2682-5p hsa-miR-323a-3p hsa-miR-212-3p hsa-miR-195-3p hsa-miR-4289 hsa-miR-26a-5p hsa-miR-320a-3p hsa-miR-4316 hsa-miR-6507-3p hsa-miR-16-2-3p hsa-miR-3159 hsa-miR-30d-5p hsa-miR-29b-3p hsa-miR-449a hsa-let-7d-5p hsa-miR-1827 hsa-miR-98-5p hsa-miR-4647 hsa-miR-125a-3p hsa-miR-196b-5p hsa-miR-129-2-3p hsa-miR-1294 hsa-miR-3157-5p
hsa-let-7f-5p hsa-miR-4797-5p hsa-let-7e-5p hsa-miR-5197-5p hsa-miR-940 hsa-miR-184 hsa-miR-622 hsa-miR-24-3p hsa-miR-23a-3p hsa-miR-93-5p hsa-miR-25-3p hsa-miR-1248 hsa-miR-4426 hsa-miR-30e-3p hsa-miR-6765-5p hsa-miR-92a-3p hsa-miR-148a-3p hsa-miR-130a-3p hsa-miR-377-5p hsa-miR-151a-5p hsa-miR-455-3p hsa-miR-494-3p

microRNA set: positive regulation of metanephric cap mesenchymal cell proliferation (GO:0090096)
